Organism: Pseudomonas aeruginosa PAO1
Source: Gene Ontology annotations
Aspect: molecular function
Evidence codes: IBA biological aspect of ancestor; IEA electronic annotation

Genes annotated directly (2):
- glpD: enables, IEA; IBA
- PA3025: enables, IEA; IBA

GO term: glycerol-3-phosphate dehydrogenase (quinone) activity
Catalysis of the reaction: sn-glycerol 3-phosphate + a quinone = glycerone phosphate + a quinol.
Identifier: GO:0004368
Parent terms: is a oxidoreductase activity, acting on the CH-OH group of donors, quinone or similar compound as acceptor
